# Natural Regulatory T (Treg) cell:Peripheral Blood

Organism: Homo sapiens
Source: Enrichr library CellMarker Augmented 2021
Set type: marker genes of a cell type
Resource: http://biocc.hrbmu.edu.cn/CellMarker/

Genes (102):
ALOX5AP AOAH ARHGAP15 ARHGAP25 ARHGAP30 ARHGAP9 BIN2 C16orf54 CCL4 CCR5 CCR7 CD2 CD247 CD28 CD300A CD3D CD3E CD4 CD40LG CD48 CD5 CD52 CD53 CD6 CD69
CD84 CD96 CLEC2D CTSS CYLD CYTH4 CYTIP DOCK2 DOK2 EVI2A EVI2B GBP5 GIMAP1 GIMAP2 GIMAP4 GIMAP5 GIMAP6 GIMAP7 GIMAP8 GMFG GPR171 GPR174 GPR183 GPR65 GVINP1
GZMA GZMK HCLS1 ICOS IKZF1 IKZF2 IL10RA IL12RB1 IL16 IL2RA IL2RB IL2RG IL7R ITGAL ITGB2 ITK JAML LAPTM5 LCP2 LSP1 MYO1G NCKAP1L NLRC3 P2RY10 PARVG
PIK3R5 PLEK PRF1 PSTPIP1 PTPN22 PTPRC PYHIN1 RASAL3 SAMSN1 SASH3 SELL SELPLG SH2D1A SIRPG SLA SLAMF1 SLAMF6 SNX20 SP140 TAGAP THEMIS TNFSF8 TRAC TRAF3IP3 TRAT1
TRBC1 UBASH3A
